HP_DECREASED_ACTIVITY_OF_MITOCHONDRIAL_COMPLEX_II
Homo sapiens, MSigDB 2026.2.Hs, Human Phenotype Ontology

Decreased activity of mitochondrial complex II. A reduction in the activity of the mitochondrial respiratory chain complex II, which is part of the electron transport chain in mitochondria. [https://orcid.org/0000-0002-0736-9199]

Exact source: HP:0008314

Members (20):
BOLA3, CHCHD10, COQ4, FBXL4, FDX2, FDXR, IARS2, IBA57, ISCA2, ISCU, MECR, MIEF2, NFS1, NFU1, SDHA, SDHB, SDHD, SLC39A8, TRMT10C, UQCC2
